Organism: Homo sapiens
Source: ChEA3 tissue library, lung
Content: genes co-expressed with the factor in samples of this tissue

Co-expressed genes (300):
CDCA5, DTL, CDK1, ZWINT, ORC1, NCAPH, FBXO5, BUB1B, MYBL2, TTK, TPX2, NDC1, GTSE1, NCAPG2, MSH2, LIN9, FEN1, CDC45, KIF15, NCAPG, EXO1, PLK4, NCAPD2, RACGAP1, ASF1B,
CCNA2, UHRF1, KIF2C, NUSAP1, INCENP, FOXM1, LMNB1, KIFC1, BUB1, MCM10, WDHD1, NUF2, FIGNL1, CENPO, DLGAP5, MELK, CIP2A, ANLN, KIF20A, CDC20, CKAP2L, DEPDC1B, RAD54L, STIL, RAD54B,
ERCC6L, UBE2T, KIF23, CDC25C, SPAG5, MCM2, BLM, RFC4, KPNA2, NPM1, TICRR, ESPL1, RFC3, DEPDC1, RRM2, MAD2L1, HMMR, TMPO, KIF4A, CHAF1A, NCAPD3, PLK1, RFC5, CSE1L, FANCI,
SASS6, PRC1, TRIP13, TK1, TEDC2, KNL1, CCT5, KIF18B, PKMYT1, CBX1, ARHGAP11A, ATAD2, NUP155, RAD51AP1, DDIAS, DHFR, MCM4, SKA3, NUP205, DSCC1, HASPIN, CDC25A, SUPT16H, PRIM1, CCNB2,
POLE2, CDCA2, ASPM, KIF11, LMNB2, POLD3, MKI67, CCT6A, EZH2, PAICS, CDK2, UNG, SMC2, MSH6, CENPF, IQGAP3, CEP55, TIMELESS, CKAP2, MCM7, SRSF1, MCM3, NSUN2, DNA2, NUCLEOLIN,
UTP14A, POC1A, NOL11, KIF18A, LAS1L, DBF4, SMC4, MCIDAS, XRCC5, NUP160, DNMT1, MRPL19, PCNA, RRM1, CCNF, RP11-381E24.1, PARP2, CKAP5, ACTL6A, TCOF1, CENPE, TOPBP1, SLC5A6, MRGBP, VANGL1,
ALYREF, DROSHA, HNRNPAB, KREMEN2, OLA1, WDR3, DDX46, KIF22, CDCA8, FANCG, DNAJC9, SRPK1, RMI1, PTBP1, TYMS, NOLC1, SGO2, RAD18, U2AF2, CENPN, PRR11, CKS1B, GINS1, TCERG1, SAPCD2,
SPDL1, SEPTIN14P12, HOXC11, CENPI, HTATSF1, POLR2D, TFAM, CLSPN, CDCA7L, RUMY2, NEMP1, HROB, UBE2C, GMPS, HOXC10, RUMY4, POLQ, CDC7, HJURP, LIG1, TTI1, RFC2, TRAIP, CCT4, RPE,
BRIP1, PSMC3IP, GEMIN5, SSRP1, MTFR2, CDC6, CENPU, DSN1, DHX9, MCM6, ANP32E, EIF5A, POLA1, NOL10, TUBG1, POLA2, CDCA3, TOP2A, TRAP1, AHCTF1, TRIM37, POLD1, SYNCRIP, HNRNPA1, TUBB,
CENPH, ANAPC1, CCT3, TARS1, CDC23, PARP1, KIF20B, CCNE1, PRMT5, NAT10, BRCA2, MRPL37, XPO1, POLR1B, SPIN4, PMS2, XRCC6, BCL2L12, KNSTRN, SHCBP1, SACK1D, TCF19, KNTC1, BORA, FANCB,
SNRNP200, PRMT3, FANCL, TRIM28, DEK, BIRC5, PPAT, PPM1G, PPIL1, KIF14, SF3B4, TTLL12, AURKA, APOBEC3B, DIAPH3, KIF24, CBX2, CLPB, RP11-22B23.1, CDH24, UBE2S, RMI2, XPO5, EBNA1BP2, LDHB,
SEPHS1, TIMCC, SMPD4, TWNK, SF3A3, DUSP9, SLC25A10, AMER1, DDX31, USP1, TRMT61A, MCM5, DCLRE1B, DENR, IPO4, FH, MGME1, CCDC138, NEIL3, FKBP4, HDGF, CAD, SERBP1, GAPDH, NUP153

Transcription factor: E2F8 (E2F transcription factor 8)
